2-oxoglutaramate amidase activity
Aspergillus nidulans FGSC A4, Gene Ontology annotations

Catalysis of the reaction: 2-oxoglutaramate + H2O = 2-oxoglutarate + NH3.

Identifier: GO:0106008
Parent terms: is a omega-amidase activity
Aspect: molecular function
Evidence codes: IEA electronic annotation

Genes annotated directly (1):
- ANIA_10675 (carbon-nitrogen hydrolase family protein): enables, IEA
